# GO0032753 positive regulation of interleukin 4 production

Organism: Mus musculus
Source: miEAA, miRWalk GO mature

microRNAs (1):
- mmu-miR-7b-5p
